Cell type: Progenitor cell, Buccal mucosal epithelium
Species: Mus musculus
Database: CellMarker 2.0
Cell Ontology: CL:0011026
Papers: Quantitative clonal analysis and single cell transcriptomics reveal division kinetics, hierarchy and fate of oral epithelial progenitor cells. Cell stem cell 2019 (PMID 30472156)
Tissue: Buccal mucosal epithelium
Condition: normal

Marker genes (3):
- Krt15 (keratin 15): experiment (PMID 30472156)
- Krt5 (keratin 5): experiment (PMID 30472156)
- Krt14 (keratin 14): experiment (PMID 30472156)
